mRNA stabilization (GO:0048255)
Drosophila melanogaster, FlyEnrichr library GO Biological Process GeneRIF Predicted zscore

Set type: genes predicted for the term from their co-expression with genes already linked to it

Genes (48):
Ranbp21, chif, skd, yem, Jarid2, CycA, Topors, Blm, Girdin, dco, SoYb, Pcl, Ptp69D, CycE, Top1, dx, Kebab, asl, tor, MAN1, otu, Cenp-C, phr6-4, ADD1, zld,
msl-1, mud, E(bx), chm, G9a, hang, cup, gwl, polo, mod(mdg4), mnb, bru1, asp, ago, Gem3, ovo, Sfmbt, mbt, Kdm5, Cul1, elg1, Set8, slmb
